# erythrokeratodermia variabilis

Organism: Xenopus laevis
Source: Alliance of Genome Resources disease annotations
Evidence codes: IEA electronic annotation

A skin disease that is characterized by areas of sharply demarcated, brown hyperkeratosis and has material basis in mutations in genes encoding for connexin channels proteins in the epidermis.

Associated genes (6):
- gja1.L (gap junction protein alpha 1 L homeolog): implicated via orthology, IEA based on GJA1 (Hsa)
- gja1.S (gap junction protein alpha 1 S homeolog): implicated via orthology, IEA based on GJA1 (Hsa)
- gjb3.L (gap junction protein beta 3 L homeolog): implicated via orthology, IEA based on GJB3 (Hsa)
- gjb3.S (gap junction protein beta 3 S homeolog): implicated via orthology, IEA based on GJB3 (Hsa)
- gjb4.L (gap junction protein beta 4 L homeolog): implicated via orthology, IEA based on GJB4 (Hsa)
- perp.S (PERP, TP53 apoptosis effector S homeolog): implicated via orthology, IEA based on PERP (Hsa)

Further genes annotated to more specific terms (5):
ap1s1.L, ap1s1.S, kdsr.L, trpm4.L, trpm4.S

Identifier: DOID:0050467
Synonyms: EKV; EKVP; erythro et keratodermia variabilis; erythrokeratodermia figurata variabilis; erythrokeratodermia variabilis et progressiva; Mendes De Costa syndrome
Parent terms: is a monogenic disease; is a keratosis; is a Erythema; is a Genetic Skin Diseases
Child terms with annotated genes: MEDNIK syndrome (2); erythrokeratodermia variabilis et progressiva 2 (1); erythrokeratodermia variabilis et progressiva 3 (2); erythrokeratodermia variabilis et progressiva 4 (1); erythrokeratodermia variabilis et progressiva 6 (2); erythrokeratodermia variabilis et progressiva 1 (2)
